Organism: Homo sapiens
Source: Enrichr library COVID-19 Related Gene Sets 2021
Set type: gene sets from coronavirus studies: infection signatures, host interactors and screen hits
Resource: https://maayanlab.cloud/covid19/

Genes (437):
COPS9 POLR2K TMX1 UBE2D3 TBCA SH3BGRL CBX3 CIAO2A GPN3 ARL6IP5 BCAP29 MRPS21 PFDN4 VAMP8 H2BC4 ECHDC1 H1-2 UBE2D1 SYF2 SYNJ2BP-COX16 DNAH14 TMEM38B CD24 TFPT ARHGDIB
AK6 FRS3 ZMAT2 APLP2 MRPL47 CAPZB SNRPE NDUFS5 ATP5F1E AMZ2 TIPRL MGST3 RWDD1 COX6A1 RSL24D1 TUBA1A SAT1 FEZ1 RETREG1 DIRAS3 RBBP9 NDUFB3 RPS25 PRDX5 PEX13
STEAP1 RDM1 CA2 TPMT H3C12 WDR54 NDUFA8 CLDN10 CTSH MANF SNX3 NOP10 SAP18 CTSS HSPE1 LANCL1 CREBL2 COMMD4 BTF3 NDUFC2-KCTD14 RPL37 RPL41 PSMB9 CDK5 GGT1
CCNB1 ARL3 ABRACL AKR1B10 SNRPD2 VPS28 RPL35A SELENOT H2BC5 ACE2 CENPE POLR3K ATP6AP2 UQCRHL MRPL18 LAGE3 LYZ TCN1 HIRIP3 CCDC126 PGRMC1 FBXO8 UQCRQ NDUFB9 SMIM30
POP5 LRRCC1 HLA-E RPL36AL CCNG1 SEC62 TMEM11 TPRKB PTTG1 BLOC1S5 COMMD6 NEDD8 THAP2 RPL35 DPY30 CKS1B RNF5 DRAP1 NAA50 RPA3 TRAPPC6A MMP7 HLA-DQB1 MAD2L1 CSTB
AURKB DUSP23 TNFSF10 LAMTOR5 TMEM229B SPP1 CCNC BEX3 TMA7 OAZ1 HSBP1 ATP5PD HIGD1A BCCIP AGMO NUCB2 SSB PSMA3 CHRNA5 COX7B NDUFA5 COA6 OAS1 PPA1 DERL2
RPL26L1 UROD UBE2N SNRPG PSMA7 MDH1 SARNP GMNN SDF2 TXN NDUFS6 SEC11C NUDT16L1 HMGB2 DBI POLR2F ITM2A FDCSP NDUFS2 TSPAN13 HMGN3 ANXA1 RAB10 SF3B5 NDUFB5
ATP5MC3 NEIL3 SERP1 PDZK1IP1 SPAG16 TSPAN8 HNRNPC MYL12A NDUFB6 NDUFA6 NDUFC2 PRDX3 UQCR10 CYSTM1 RPS23 TMEM126B TMSB4X CDK1 H2AC15 RPS26 ARL6IP1 COX5B SVIP H2AZ1 RPL24
NDUFC1 VMA22 ATP6V1F ERGIC2 TMED7 IQCK MAGT1 SLIRP CFH ANXA3 SRP14 KRT14 GJB1 KHK PSMB6 H4C2 PFDN2 SAA2 IFITM1 UQCRH BNIP3L NDUFB1 H3C10 H1-5 TMEM60
TFPI2 PDCD5 VTA1 ITGB3BP YBX1 NDUFAF4 MT1E TBPL1 TIPIN EPHX1 HAT1 CYCS DYNLL1 STYX PSME2 COX16 RPL30 SYTL3 ZCCHC10 MDK DEK H2AC21 IDI1 SELENOK TMEM14B
GPBP1 ZNF85 MRPL50 SMIM20 SERF2 MAGOH MRPL9 SLC44A4 IFT43 COX17 PET100 LIPA LRRC31 UBE2T SAA1 MT1F VTCN1 DNAJC8 COMMD1 TOMM5 MUC20 MPZL2 PSMA2 CCDC34 CDK7
ENY2 CRYZ GPX2 RNF181 RPL34 SIRT4 UBA3 APBB1 RPL18 MSMO1 MMADHC FKBP3 PLPP5 MED4 LAPTM4A ZCCHC17 CD74 COX7C SCOC CT83 RAD51AP1 SELENOF TMCO1 TMEM14C TMSB10
NEDD8-MDP1 PON2 ETFA AURKAIP1 SPAG7 TIMP1 OCIAD2 MAT2B CHMP1B UBD NAA38 CHMP5 FIS1 RIPK2 CMC1 H4C3 ANKRD22 ARPC5 PRSS3 PSMA5 NDUFA12 TRMT112 GABBR1 HIGD2A PKIB
SNCG FAXC NDUFA13 BCAS2 NDUFB7 RNASE1 SMIM22 METTL5 CFAP298-TCP10L TIMM17A HLA-B LSM3 FRG1 CFB PPM1N H2BC6 SLPI SUB1 FAIM SLCO1B3 PSMB3 STMN1 ARL14 CRIPT GLYATL2
EXOSC9 RIDA SRSF3 ROMO1 C1GALT1C1 PCNA SPINK1 ARL6IP6 SEC61G LSM5 CLTRN PPA2 PLAAT4 IFT57 H2BC12 PSAP LRRC40 ECH1 AGR2 PSMB8 CENPQ PSMD10 RBX1 PRR13 AGT
CCDC152 GSTP1 ZMPSTE24 MZT1 ZNF576 TMEM59 PLEKHB1 EID1 PYURF IFI27L2 NDRG2 PSMC2 TUBA4A CUEDC2 TM4SF4 SRP9 TXNDC12 H3C13 COMMD8 MRPL1 SPR H2AC11 ANAPC13 HLA-DMA DMAC1
EIF3E DNPH1 RLN2 CACYBP RPL36A-HNRNPH2 SRP72 MPHOSPH6 MRPS22 SPA17 NDUFA2 MNS1 CLU PUDP FBXL3 IER3IP1 TIMMDC1 COX7A2L EIF3K CENPX VBP1 SSBP1 FANCL TSTD1 YPEL5 TXN2
RBM34 S100A11 TMEM156 CDK2AP1 SUMO2 AKR1B1 ZCRB1 TIMM23 CX3CL1 PPP1R2 SDHD CD164

Gene set: 499 genes down-regulated by SARS-CoV-2 in Calu-3 cells from GSE148729
Study: GSE148729
